decreased CTD phosphatase activity
Schizosaccharomyces pombe, PomBase single-locus phenotype annotations

A molecular function phenotype in which the observed rate of CTD phosphatase activity is decreased.

Identifier: FYPO:0004306
Synonyms: reduced CTD phosphatase activity
Parent terms: is a decreased catalytic activity; is a abnormal CTD phosphatase activity

Genes whose perturbation gives this phenotype (1):
- fcp1 (RNA polymerase II CTD phosphatase Fcp1): fcp1-T243A (amino_acid_mutation, Not assayed or wild type, Enzyme assay data) PMID:14701811; fcp1-Y249F (amino_acid_mutation, Not assayed or wild type, Enzyme assay data) PMID:14701811; fcp1-R164A (amino_acid_mutation, Not assayed or wild type, Enzyme assay data) PMID:14701811; 14 more
